Organism: Homo sapiens
Source: miEAA, miRPathDB GO Cellular component mature

microRNAs (3):
- hsa-miR-1-3p
- hsa-miR-133a-3p
- hsa-miR-133b

microRNA set: HCN channel complex
